GO term: microtubule organizing center organization
Species: Xenopus tropicalis
Database: Gene Ontology annotations
Description: A process that is carried out at the cellular level which results in the assembly, arrangement of constituent parts, or disassembly of a microtubule organizing center, a structure from which microtubules grow.
Identifier: GO:0031023
Synonyms: microtubule organising center organisation
Parent terms: is a microtubule-based process; is a cellular component organization; part of microtubule cytoskeleton organization
Child terms with annotated genes: centrosome cycle (44); ciliary basal body organization (5); centriole assembly (24)
Aspect: biological process
Evidence codes: IBA biological aspect of ancestor; IEA electronic annotation; ISS sequence or structural similarity

Genes annotated directly (2):
- clasp1 (cytoplasmic linker associated protein 1): acts upstream of or within, ISS
- haus2 (HAUS augmin like complex subunit 2): acts upstream of or within, IEA

Genes annotated directly: involved in, IBA (5):
- stil (STIL, centriolar assembly protein)
- LOC100488859 (HAUS augmin-like complex subunit 3)
- sdccag8 (serologically defined colon cancer antigen 8)
- haus3 (HAUS augmin like complex subunit 3 gene 1)
- haus7 (HAUS augmin like complex subunit 7)

Further genes annotated to more specific terms (48):
- aurka (aurora kinase A)
- batf2 (basic leucine zipper ATF-like transcription factor 2)
- bbs4 (Bardet-Biedl syndrome 4)
- c2cd3 (C2 calcium-dependent domain containing 3)
- ccdc57 (coiled-coil domain containing 57)
- ccp110 (centriolar coiled-coil protein 110kDa)
- cdk5rap2 (CDK5 regulatory subunit associated protein 2)
- cep152 (centrosomal protein 152kDa)
- cep192 (centrosomal protein 192kDa)
- cep44 (centrosomal protein 44kDa)
- cep63 (centrosomal protein 63kDa)
- cetn2 (centrin 2)
- cetn4 (centrin 4)
- ckap5 (cytoskeleton associated protein 5)
- cntln (centlein)
- cntrob (centrobin, centriole duplication and spindle assembly protein)
- cpap (centrosome assembly and centriole elongation protein)
- deup1 (deuterosome assembly protein 1)
- dvl1 (dishevelled segment polarity protein 1)
- dvl2 (dishevelled segment polarity protein 2)
- dvl3 (dishevelled segment polarity protein 3)
- haus1 (HAUS augmin like complex subunit 1)
- haus4 (HAUS augmin like complex subunit 4)
- haus5 (HAUS augmin like complex subunit 5)
- hepacam2 (HEPACAM family member 2)
- KIAA0753 (KIAA0753)
- KIAA1614 (KIAA1614)
- LOC100488374 (uncharacterized LOC100488374)
- mcidas (multiciliate differentiation and DNA synthesis associated cell cycle protein)
- nde1 (nudE neurodevelopment protein 1)
- ndel1 (nudE neurodevelopment protein 1 like 1)
- pard6b (par-6 family cell polarity regulator beta)
- pard6g (par-6 family cell polarity regulator gamma)
- pclaf (PCNA clamp associated factor)
- pde4dip (phosphodiesterase 4D interacting protein)
- plk4 (polo like kinase 4)
- poc1b (POC1 centriolar protein B)
- rbm14 (RNA binding motif protein 14)
- rttn (rotatin)
- sac3d1 (SAC3 domain containing 1)
- sass6 (SAS-6 centriolar assembly protein)
- sass6l (spindle assembly 6 like)
- sgo1 (shugoshin 1)
- tcp10l2 (t-complex 10 like 2)
- usp33 (ubiquitin specific peptidase 33)
- uvrag (UV radiation resistance associated)
- wdr62 (WD repeat domain 62)
- wdr90 (WD repeat domain 90)
